Set: PMC7668098-pnas.2011884117.sd16.xlsx-Glu Conc Rh-up GREs Genes-Genename
Species: Homo sapiens
Database: Enrichr library Rummagene signatures
Study: PMC7668098
Set type: gene sets mined from supplementary tables of open-access papers
Resource: https://rummagene.com/

Labelled up (430):
ABCC10, ABCC2, ABCD1, ABCG2, ACADL, ACTN1, ADA, ADAM18, ADAM8, ADAMTS12, ADAMTS15, ADAMTS16, ADAMTSL3, ADAMTSL4, ADGRG6, ADGRV1, ADRB2, ADSS1, AFAP1L1, AGBL1, AGBL2, AGTRAP, AHNAK, AIM2, ALPK3,
ANKFN1, ANKMY1, ANKRD23, ANKRD31, ANKRD35, ANO2, ANTXR1, ANXA3, AOPEP, APBB1IP, APRT, ARAP3, ARHGAP6, ARL9, ARMH1, ATG9B, ATP4A, ATP8B3, BEND4, BLM, BMP1, BMP6, BORCS7, BRCA1, BST1,
C1QTNF2, C1S, CACNA1H, CARD6, CARMIL2, CAV1, CBY1, CC2D2A, CC2D2B, CCDC122, CCDC141, CCDC157, CCDC17, CCDC178, CCDC60, CCND1, CCNG1, CCNH, CCNJL, CCT6B, CD4, CD53, CD8B, CD8B2, CDCP1,
CDH26, CDK15, CDK2, CENPM, CEP57L1, CEP70, CERCAM, CFAP157, CFAP20DC, CFAP210, CFAP418, CFAP43, CFAP53, CHAC2, CHID1, CHRDL2, CIBAR2, CKAP2L, CMKLR1, CMTM6, CNGA3, CNOT10, CNTN6, COL13A1, COL15A1,
COL25A1, COL4A2, COL6A2, COL8A1, COX18, CRACR2A, CREB3L3, CSRP2, CTNNAL1, CTSK, CYBA, CYP2J2, CYP39A1, DAAM2, DACT2, DCDC2B, DCUN1D2, DCUN1D3, DDR2, DHODH, DHRS7B, DHX35, DNAH8, DNAI7, DNAJB13,
DSC3, DTHD1, DYNC2I2, DYRK4, EBI3, EEF1AKMT1, EFEMP1, EFEMP2, EGLN3, EME1, EMILIN2, EPAS1, EXOC2, EZH2, F3, F7, FAH, FAM20A, FAM227B, FAM228B, FANCC, FANCE, FASTKD4, FAT2, FBN2,
FBXL13, FER1L5, FGD2, FGD3, FLT3, FN1, FNDC1, FUOM, FYCO1, GALNT12, GBGT1, GBP1, GBP2, GBP3, GCGR, GGH, GINS1, GLI2, GRM8, GSTM1, GSTM5, GXYLT1, HAS3, HEATR6, HECTD3,
HEPH, HEPHL1, HHATL, HMCN1, HSPBAP1, HTR3A, IFT88, IGLL1, IGLL5, IHO1, IL10RA, IL4I1, IL5, INPP5A, IRAK3, IRAK4, IRF5, IRF6, ITGA6, ITGAE, ITPRIPL1, KCNG2, KCTD12, KDM3A, KDR,
KIAA0825, KIF23, KLF3, KLHL1, KLHL32, KLK1, KRT17, LACC1, LACTB2, LAD1, LAMA1, LARS2, LIMK2, LITAF, LOXL3, LPAR6, LRRIQ3, LTBR, MANBA, MANEA, MAP3K6, MAPK13, MAPKAPK3, MATN2, MBTD1,
METTL16, MICALL2, MIMS1, MIPEP, MMAA, MMD2, MOB3C, MOCS1, MOXD1, MPP3, MPZL1, MRPL1, MRPL39, MRPL42, MST1R, MTFR2, MTHFD2, MTIF2, MTMR6, MTPAP, MYBPC3, MYLK, MYO5B, MYO5C, MYO7A,
MYOCD, MYOF, MYPN, NCAPH, NDUFB2, NEK3, NETO2, NFE2L3, NFIA, NFKBIZ, NID1, NIPAL4, NOTCH2, NPR1, NR1I2, NR1I3, NRROS, NUBPL, NUDT12, NUDT13, NUGGC, OASL, OPLAH, P4HA3, PAG1,
PAOX, PAPLN, PAPSS2, PARP11, PARP4, PARS2, PBX4, PCSK1, PDSS1, PGAP1, PHKB, PID1, PIK3AP1, PIK3CD, PIK3R5, PLA2G4A, PLCD3, PLCD4, PLCG2, PLXNB3, PMFBP1, PML, PMP2, POLR1E, PPEF1,
PRPF6, PRSS22, PRSS55, PRTG, PSAT1, PTCH1, PTGS1, PTGS2, PTPN9, PTPRB, PTX4, RAI14, RASGEF1C, RASSF1, RBKS, RBM44, RCOR1, RDH10, RGS22, RPL7A, RUNX2, SCGN, SCN7A, SDR42E1, SEC23IP,
SERAC1, SGMS2, SHISA2, SHISA3, SIDT2, SIMC1, SLC12A3, SLC17A4, SLC25A17, SLC26A6, SLC26A7, SLC27A6, SLC2A10, SLC47A1, SLC47A2, SLC7A9, SLFN5, SLX9, SNCAIP, SNRNP48, SNTG2, SNX11, SNX31, SOX8, SPAG6,
SPATA19, SPDL1, SPHK1, SPINK5, SPON2, SRPK1, SRPK3, SRSF6, STAB2, STARD9, STC2, STK10, STK3, STMND1, STRADA, STX8, STYK1, SULF2, SWAP70, SWT1, SYPL2, TANGO6, TBCEL, TBL1X, TBL1Y,
TCIRG1, TCN2, TCP11, TERF1, TGFA, TGFBR1, TMCO4, TMEM106C, TMEM129, TMEM135, TMEM186, TMEM87A, TMTC4, TNC, TNFRSF1B, TNNT1, TOP1MT, TRDN, TRHR, TRPM6, TRRAP, TSGA10, TSPAN15, TTC16, TTC23L,
TTLL3, TUBD1, TXNL4B, TYR, UACA, UBA7, USH1C, USP3, USP36, UTF1, VANGL2, VAV2, VAV3, VPS28, VRK2, VWA3B, WDR3, WDR93, WDSUB1, WNT9A, WRN, WSCD1, ZBTB32, ZFAND4, ZNF486,
ZNF506, ZNF679, ZNF722, ZNF735, ZNF804B
